# LINC01477

Organism: Homo sapiens
Source: Enrichr library lncHUB lncRNA Co-Expression
Set type: genes whose expression correlates most with the named gene across public RNA-seq samples
Resource: https://amp.pharm.mssm.edu/lnchub/

Genes (100):
MTHFS FBP1 ADH1C BPY2B DIAPH3 FAM9B OR4X2 GLS2 SLC38A4 FBXO8 PCK2 AFM PIPOX F9 BPY2 FAHD2A PXMP2 SLC22A10 ECHDC3 ETFDH AKR1C4 SLCO1B1 APOH GUCA2B FANCC
SRD5A2 SLC22A25 OR4A47 CFHR3 PC SLC25A20 HAO1 APOF CYP3A7-CYP3A51P ACOT12 DMGDH PAH CYP8B1 CYP2C8 SUCLG2 CYP7A1 HABP2 HPX SPINK14 SEBOX BAAT FRMPD1 HMGCL ADI1 SPRYD4
KLKB1 LRP5L ACADS CFHR4 GSTZ1 HSD17B6 RDH16 PLG F13B CPN2 ERI2 TFR2 ACAA1 UGP2 BPY2C DLEC1 SDHB SARDH UPP2 SLC22A1 SAA4 C2orf72 SULT1A1 ABCC6 CIDEB
SLC16A13 OR4C3 CYP3A7 PLGLB2 RGPD1 UGT2B10 GYS2 DPYS MIP RGPD2 AMDHD1 PLGLB1 CYP3A43 ALDOB PROZ HSD17B13 DYNLT5 ALAD SERPINA4 CKMT2 CHRNB3 ANO3 ACBD4 FTCD MST1
